Guide to Pharmacology Chemical Ligands of Receptors
Organism: Homo sapiens
Source: Harmonizome
Chemical ligand-receptor interactions curated by experts

GABRA5 (L655708)
P2RY2, P2RY4 (diquafosol; A pyrimidine ribonucleoside 5'-tetraphosphate compound having 5'-uridinyl residues at the P(1)- and P(4)-positions. (Chemical Entities of Biological Interest Ontology, CHEBI_27791))
MC1R, MC2R (ASIP [90-132 (L89Y)])
ADRA2A, ADRA2B, ADRA2C (brimonidine; A quinoxaline derivative that has formula C11H10BrN5. (Chemical Entities of Biological Interest Ontology, CHEBI_3175))
HTR4 (RS 116 0086)
MGLL (JZL184)
GRM1 (Ro67-4853)
ESR1 (hexestrol; A stilbenoid that has formula C18H22O2. (Chemical Entities of Biological Interest Ontology, CHEBI_31669))
CYSLTR1 (ICI198615)
SCN2A, SCN5A (aconitine; A diterpenoid that is 20-ethyl-3alpha,13,15alpha-trihydroxy-1alpha,6alpha,16beta-trimethoxy-4-(methoxymethyl)aconitane-8,14alpha-diol having acetate and benzoate groups at the 8- and 14-positions respectively. (Chemical Entities of Biological Interest Ontology, CHEBI_2430))
GHSR (ibutamoren)
GGPS1 (digeranyl bisphosphonate)
SLC44A1, SLC5A7 (hemicholinium-3)
PTGER2 (taprenepag)
CHRM1, CHRM2, CHRM3, CHRM4, CHRM5 (NNC 11-1607)
HRH3 (FUB 465)
HTR1A, HTR1B, HTR1D (L-694 247)
PPARA (ciprofibrate)
P2RY10, S1PR2 (JTE-013)
CCKBR (BC-254)
ADRA1A, ADRA1B, ADRA1D, HTR1A, HTR1F (NAN 190; An N-alkylpiperazine that consists of (2-methoxyphenyl)piperazine in which the amine hydrogen is substituted by a 4-(2-phthalimido)butyl group. (Chemical Entities of Biological Interest Ontology, CHEBI_64131))
TBXA2R (SQ 26655)
GRM2, GRM3 (MNI-136)
HTR4 (RS 116 2617)
GCGR (NNC 92-1687)
KIT, PDGFRA, PDGFRB (masitinib; A member of the class of benzamides that is the carboxamide resulting from the formal condensation of the carboxy group of 4-[(4-methylpiperazin-1-yl)methyl]benzoic acid with the primary amino group of 4-methyl-N(3)-[4-(pyridin-3-yl)-1,3-thiazol-2-yl]benzene-1,3-diamine. It is a highly selective oral tyrosine kinase inhibitor. (Chemical Entities of Biological Interest Ontology, CHEBI_63450))
PPARA (LY-518674)
KCNN2 (zoxazolamine; A benzoxazole that has formula C7H5ClN2O. (Chemical Entities of Biological Interest Ontology, CHEBI_35053))
KCNB1 (jingzhaotoxin-XI)
GPR35 (kynurenic acid; A quinolinemonocarboxylic acid that is quinoline-2-carboxylic acid substituted by a hydroxy group at C-4. (Chemical Entities of Biological Interest Ontology, CHEBI_18344))
